Organism: Xenopus tropicalis
Source: Gene Ontology annotations
Aspect: biological process
Evidence codes: IEA electronic annotation

Genes annotated directly: acts upstream of or within, IEA (23):
nog2, LOC116411484, hes5.9, hes5.4, LOC116411612, zkscan4, znf613l, ovol2, hes5, hes5.10, XB5970036, jag1, LOC100498644, hes5.3, hes5.7, hes5.2, nog4, LOC100486202, ovol3, LOC108647920, hes5.5, hes5.8, nog

Further genes annotated to more specific terms (40):
rflnb irx3 lmo4.2 spsb3 tmem182 sox9 tmem178a pou5f3.2 hes7.2 wwtr1 mkrn2 gpr137b zfp36l2 lmo4 irx2 sdhaf2 usf3 rflna daam2 hes1 ulk1 fbn1 ulk2 notch3 bmp7
foxd3 flcn enpp1 inpp5d foxi1 ankrd2 prtg fbxw7 ctr9 extl3 dpf2 irx1 rest dusp4 prmt1

GO term: negative regulation of cell differentiation
Any process that stops, prevents, or reduces the frequency, rate or extent of cell differentiation.
Identifier: GO:0045596
Synonyms: down regulation of cell differentiation; down-regulation of cell differentiation; downregulation of cell differentiation
Parent terms: is a regulation of cell differentiation; is a negative regulation of cellular process; is a negative regulation of developmental process
Regulates: negatively regulates cell differentiation
Child terms with annotated genes: negative regulation of cell fate commitment (1); negative regulation of epithelial to mesenchymal transition (3); negative regulation of cell development (14); negative regulation of epithelial cell differentiation (2); negative regulation of chondrocyte differentiation (2); negative regulation of fat cell differentiation (4); negative regulation of myeloid cell differentiation (7); negative regulation of myoblast differentiation (2); negative regulation of neuron differentiation (8); negative regulation of osteoblast differentiation (1); maintenance of animal organ identity (1); negative regulation of hematopoietic progenitor cell differentiation (1); negative regulation of endodermal cell differentiation (2); negative regulation of stem cell differentiation (1)
